Organism: Homo sapiens
Source: miEAA, NPInter precursor

microRNAs (1):
- hsa-mir-30c-1

microRNA set: CASC4
